# L-glutamine:sodium symporter activity

Organism: Sus scrofa
Source: Gene Ontology annotations
Aspect: molecular function
Evidence codes: IEA electronic annotation

Enables the transfer of a solute or solutes from one side of a membrane to the other according to the reaction: L-glutamine(out) + Na+(out) = L-glutamine(in) + Na+(in).

Genes annotated directly (1):
- SLC38A7 (solute carrier family 38 member 7): enables, IEA

Identifier: GO:0140902
Synonyms: glutamine:sodium symporter activity; sodium:glutamine symporter activity; sodium:L-glutamine symporter activity
Parent terms: is a neutral L-amino acid:sodium symporter activity; is a L-glutamine transmembrane transporter activity; is a alanine:sodium symporter activity
